Organism: Mus musculus
Source: TFLink, small-scale evidence

Targets (3):
- Dlk1 (delta like non-canonical Notch ligand 1): inferred by curator [TRRUST]; PMID 29087512, 23237809
- Hes1 (hes family bHLH transcription factor 1): inferred by curator [TRRUST]; PMID 29087512, 23237809
- Hey1 (hairy/enhancer-of-split related with YRPW motif 1): inferred by curator [TRRUST]; PMID 29087512, 23237809

Transcription factor: Notch4 (notch 4)
